# JNK cascade (GO:0007254)

Organism: Caenorhabditis elegans
Source: WormEnrichr library GO Biological Process 2018
Set type: genes annotated to a Gene Ontology biological process

Genes (11):
- jkk-1 (Dual specificity mitogen-activated protein kinase kinase jkk-1)
- jnk-1 (Stress-activated protein kinase jnk-1)
- kgb-1 (GLH-binding kinase 1)
- kgb-2 (Stress-activated protein kinase JNK)
- max-2 (Serine/threonine-protein kinase max-2;non-specific serine/threonine protein kinase)
- mek-1 (Dual specificity mitogen-activated protein kinase kinase mek-1)
- mig-2 (Ras-related C3 botulinum toxin substrate 1;Signal recognition particle protein)
- mkk-4 (MAP kinase kinase mkk-4)
- sek-3 (mitogen-activated protein kinase kinase)
- sek-6 (mitogen-activated protein kinase kinase)
- unc-16 (JNK-interacting protein)
